Organism: Homo sapiens
Source: Gene Ontology annotations
Aspect: biological process
Evidence codes: IBA biological aspect of ancestor; IC inferred by curator; IDA direct assay; IEA electronic annotation; IMP mutant phenotype; ISS sequence or structural similarity

Genes annotated directly (16):
- ATP13A2 (ATPase cation transporting 13A2): involved in, IMP PMID:30538141; IEA
- CD81 (CD81 molecule): involved in, IMP (has input TFR2) PMID:25635054
- GLMP (glycosylated lysosomal membrane protein): involved in, ISS; IEA
- KICS2 (KICSTOR subunit 2): involved in, IMP PMID:28199306; IBA
- KPTN (kaptin, actin binding protein): involved in, IMP PMID:28199306
- LAMTOR4 (late endosomal/lysosomal adaptor, MAPK and MTOR activator 4): involved in, IMP PMID:22980980
- LAMTOR5 (late endosomal/lysosomal adaptor, MAPK and MTOR activator 5): involved in, IMP PMID:22980980
- LMBRD1 (LMBR1 domain containing 1): involved in, IDA PMID:27456980; IBA
- MFSD1 (major facilitator superfamily domain containing 1): involved in, ISS; IEA
- RAB7A (RAB7A, member RAS oncogene family): involved in, IDA PMID:38538795
- RNF128 (ring finger protein 128): involved in, IC (has input CD81) PMID:25635054
- RRAGA (Ras related GTP binding A): involved in, IDA (part of cellular response to nutrient levels; part of positive regulation of TORC1 signaling) PMID:31601708
- RRAGC (Ras related GTP binding C): involved in, IDA (part of cellular response to nutrient levels; part of positive regulation of TORC1 signaling) PMID:31601708
- RTN4 (reticulon 4): involved in, ISS; IEA
- SH3BP4 (SH3 domain binding protein 4): involved in, IMP PMID:22575674
- SZT2 (SZT2 subunit of KICSTOR complex): involved in, IMP PMID:28199306

Further genes annotated to more specific terms (29):
VPS53, NAGPA, CLU, IGF2R, VPS4A, NCOA4, ZFYVE16, ATG14, HGS, LAMP2, AP4M1, GNPTAB, GGA3, SNX16, GNPTG, NEDD4, GCC2, PIK3R4, M6PR, AP3D1, WASH3P, HSPA8, AP3M1, LAPTM5, PIK3C3,
BECN1, SORL1, VPS54, SCARB2

GO term: protein localization to lysosome
A process in which a protein is transported to, or maintained in, a location within a lysosome.
Identifier: GO:0061462
Parent terms: is a protein localization to vacuole
Child terms with annotated genes: protein targeting to lysosome (29); neurotransmitter receptor transport, postsynaptic endosome to lysosome (1)
